Organism: Rattus norvegicus
Source: Rat Genome Database disease ontology annotations
Evidence codes: ISO sequence orthology

Genes annotated directly (1):
- Fgfr3 (fibroblast growth factor receptor 3): ISO from OMIM; ISO from ClinVar PMID:10; ISO from CTD PMID:23437153; 1 more

Disease: Crouzon syndrome-acanthosis nigricans syndrome
A syndrome characterized by Crouzon-like features, premature synostosis of cranial sutures, and acanthosis nigricans that has material basis in heterozygous missense mutation in the FGFR3 gene on chromosome 4p16.
Identifier: DOID:0111161
Synonyms: CAN; Crouzon-dermoskeletal syndrome; Crouzonodermoskeletal Syndrome; Crouzon syndrome with acanthosis nigricans
Parent terms: is a autosomal dominant disease; is a syndrome; is a Crouzon syndrome; is a acanthosis nigricans
